positive regulation of phosphatidylinositol 3-kinase signaling (GO:0014068)
Mus musculus, miEAA, GO Annotations indirect mature

microRNAs (174):
mmu-miR-3089-5p, mmu-miR-207, mmu-miR-3473a, mmu-miR-206-3p, mmu-miR-466l-3p, mmu-miR-106b-5p, mmu-miR-429-3p, mmu-miR-539-3p, mmu-miR-669c-3p, mmu-miR-223-3p, mmu-miR-199a-5p, mmu-miR-467f, mmu-miR-3065-5p, mmu-miR-511-3p, mmu-miR-125b-5p, mmu-miR-665-3p, mmu-miR-466k, mmu-miR-3090-5p, mmu-miR-140-3p, mmu-miR-18a-5p, mmu-miR-297b-3p, mmu-miR-466e-5p, mmu-miR-202-5p, mmu-miR-30e-5p, mmu-miR-712-5p,
mmu-miR-743a-3p, mmu-miR-145a-5p, mmu-miR-200c-3p, mmu-miR-23a-3p, mmu-miR-3473c, mmu-miR-466o-3p, mmu-let-7b-5p, mmu-miR-93-5p, mmu-miR-466i-5p, mmu-miR-466m-3p, mmu-miR-185-5p, mmu-miR-466n-3p, mmu-miR-29b-1-5p, mmu-miR-5101, mmu-miR-20a-5p, mmu-miR-24-3p, mmu-miR-3104-3p, mmu-miR-758-3p, mmu-miR-669m-3p, mmu-miR-1a-3p, mmu-miR-692, mmu-miR-466i-3p, mmu-miR-29b-3p, mmu-miR-344d-3p, mmu-miR-301b-3p,
mmu-miR-195a-5p, mmu-miR-541-5p, mmu-miR-151-3p, mmu-miR-200b-3p, mmu-miR-466q, mmu-miR-340-5p, mmu-miR-96-3p, mmu-miR-466d-3p, mmu-miR-1b-5p, mmu-miR-5135, mmu-miR-297c-5p, mmu-miR-882, mmu-miR-19a-3p, mmu-miR-141-3p, mmu-miR-15a-5p, mmu-miR-467g, mmu-miR-7026-3p, mmu-miR-5125, mmu-miR-200a-3p, mmu-miR-503-5p, mmu-miR-31-5p, mmu-miR-1199-5p, mmu-miR-346-3p, mmu-miR-714, mmu-miR-296-3p,
mmu-miR-1192, mmu-miR-6902-3p, mmu-miR-1971, mmu-miR-466h-5p, mmu-miR-3093-5p, mmu-miR-324-3p, mmu-miR-9-5p, mmu-miR-466n-5p, mmu-miR-2136, mmu-miR-20b-5p, mmu-miR-146b-5p, mmu-miR-362-5p, mmu-miR-34b-5p, mmu-miR-669n, mmu-miR-410-3p, mmu-miR-331-5p, mmu-miR-710, mmu-miR-466l-5p, mmu-miR-17-3p, mmu-miR-653-5p, mmu-miR-375-3p, mmu-miR-29a-3p, mmu-miR-218-5p, mmu-miR-3110-5p, mmu-miR-466p-5p,
mmu-miR-351-5p, mmu-miR-5046, mmu-miR-377-3p, mmu-miR-466c-3p, mmu-miR-298-5p, mmu-miR-297b-5p, mmu-miR-124-3p, mmu-miR-669m-5p, mmu-miR-149-5p, mmu-miR-7a-5p, mmu-miR-124-5p, mmu-miR-204-5p, mmu-miR-335-3p, mmu-miR-142a-5p, mmu-miR-139-5p, mmu-miR-34a-5p, mmu-miR-494-3p, mmu-miR-106a-5p, mmu-miR-362-3p, mmu-miR-138-5p, mmu-miR-22-3p, mmu-miR-133a-3p, mmu-miR-1187, mmu-miR-217-5p, mmu-miR-466p-3p,
mmu-miR-129-5p, mmu-miR-3082-5p, mmu-miR-16-5p, mmu-miR-343, mmu-miR-297a-5p, mmu-miR-23b-3p, mmu-miR-5133, mmu-miR-344e-3p, mmu-miR-5098, mmu-miR-741-3p, mmu-miR-5127, mmu-miR-17-5p, mmu-miR-3089-3p, mmu-miR-3474, mmu-miR-1198-5p, mmu-miR-743b-3p, mmu-miR-5130, mmu-miR-669c-5p, mmu-miR-759, mmu-miR-764-5p, mmu-miR-1981-5p, mmu-miR-7b-5p, mmu-miR-717, mmu-miR-1195, mmu-miR-499-5p,
mmu-miR-150-5p, mmu-miR-495-3p, mmu-miR-202-3p, mmu-miR-329-3p, mmu-miR-342-3p, mmu-miR-466a-3p, mmu-miR-3097-3p, mmu-miR-7008-3p, mmu-miR-466j, mmu-miR-466m-5p, mmu-miR-466g, mmu-miR-146a-3p, mmu-miR-466b-3p, mmu-miR-29c-3p, mmu-miR-466f-3p, mmu-miR-146a-5p, mmu-miR-466a-5p, mmu-miR-3969, mmu-miR-181a-5p, mmu-miR-381-3p, mmu-miR-1894-5p, mmu-miR-126a-3p, mmu-miR-466e-3p, mmu-miR-466d-5p
